# protein homodimerization activity

Organism: Candida parapsilosis CDC317
Source: Gene Ontology annotations
Aspect: molecular function
Evidence codes: IEA electronic annotation

Binding to an identical protein to form a homodimer.

Genes annotated directly: enables, IEA (4):
MGE1, GPD2, GPD1, TBF1

Identifier: GO:0042803
Parent terms: is a identical protein binding; is a protein dimerization activity
